negative regulation of biomineral tissue development
Rattus norvegicus, Gene Ontology annotations

Any process that stops, prevents, or reduces the frequency, rate or extent of biomineral tissue development, the formation of hard tissues that consist mainly of inorganic compounds.

Identifier: GO:0070168
Parent terms: is a negative regulation of developmental process; is a regulation of biomineral tissue development
Regulates: negatively regulates biomineral tissue development
Child terms with annotated genes: negative regulation of bone mineralization (20); negative regulation of tooth mineralization (2)
Aspect: biological process
Evidence codes: IEA electronic annotation; ISO sequence orthology; ISS sequence or structural similarity

Genes annotated directly (5):
- Gas6 (growth arrest specific 6): involved in, ISS; IEA; ISO
- Hey2 (hes-related family bHLH transcription factor with YRPW motif 2): involved in, IEA; ISO
- Notch1 (notch receptor 1): involved in, IEA; ISO
- Sox9 (SRY-box transcription factor 9): involved in, ISS; IEA; ISO
- Tgfb1 (transforming growth factor, beta 1): involved in, IEA; ISO

Genes annotated directly: involved in, ISO (5):
- Cdon (cell adhesion associated, oncogene regulated)
- Hey1 (hes-related family bHLH transcription factor with YRPW motif 1)
- Rock2 (Rho-associated coiled-coil containing protein kinase 2)
- Nos3 (nitric oxide synthase 3)
- Rock1 (Rho-associated coiled-coil containing protein kinase 1)

Further genes annotated to more specific terms (20):
Srgn, Ahsg, Bcor, Nfe2, Hif1a, Ccr1, Ptk2b, Grem1, Rflna, Gata1, Fgf23, Enpp1, Ltbp3, Pth, Ecm1, Aspn, Mepe, Trpm4, Rflnb, Ccl3
